RAD9B
Homo sapiens, miEAA, miRTarBase mature

microRNAs (2):
hsa-miR-187-5p, hsa-miR-335-5p
